GO term: uracil transmembrane transport
Species: Canis lupus familiaris
Database: Gene Ontology annotations
Description: The process in which uracil is transported across a membrane.
Identifier: GO:1903791
Parent terms: is a uracil transport; is a pyrimidine nucleobase transmembrane transport
Aspect: biological process
Evidence codes: IEA electronic annotation

Genes annotated directly (3):
- SLC29A2 (solute carrier family 29 member 2): involved in, IEA
- SLC29A1 (solute carrier family 29 member 1): involved in, IEA
- SLC29A3 (solute carrier family 29 member 3): involved in, IEA
